Organism: Rattus norvegicus
Source: Gene Ontology annotations
Aspect: biological process
Evidence codes: ISO sequence orthology

Genes annotated directly (2):
- Cdkn1b (cyclin-dependent kinase inhibitor 1B): involved in, ISO
- Cdkn1a (cyclin-dependent kinase inhibitor 1A): involved in, ISO

GO term: negative regulation of cardiac muscle tissue regeneration
Any process that stops, prevents or reduces the frequency, rate or extent of cardiac muscle tissue regeneration.
Identifier: GO:1905179
Synonyms: down regulation of cardiac muscle tissue regeneration; down-regulation of cardiac muscle tissue regeneration; downregulation of cardiac muscle tissue regeneration
Parent terms: is a negative regulation of developmental growth; is a regulation of cardiac muscle tissue regeneration
Regulates: negatively regulates cardiac muscle tissue regeneration
